Organism: Caenorhabditis elegans
Source: Alliance of Genome Resources disease annotations
Evidence codes: IEA electronic annotation

Associated genes (2):
- let-60 (Ras protein let-60): marker via orthology, IEA based on KRAS (Hsa)
- pole-1 (DNA polymerase epsilon catalytic subunit): implicated via orthology, IEA based on POL2 (Sce)

Disease: anaplastic astrocytoma
A malignant astrocytoma that is characterized by cells with regular, round to oval nuclei.
Identifier: DOID:3078
Synonyms: anaplastic astrocytomas; grade III astrocytic tumor; grade III astrocytoma; grade III astrocytomas
Parent terms: is a malignant astrocytoma
